Organism: Sus scrofa
Source: Gene Ontology annotations
Aspect: molecular function
Evidence codes: IEA electronic annotation

Genes annotated directly (1):
- PHGDH: enables, IEA

GO term: (R)-2-hydroxyglutarate (NAD+) dehydrogenase activity
Catalysis of the reaction: (R)-2-hydroxyglutarate + NAD+ = 2-oxoglutarate + NADH + H+.
Identifier: GO:0120568
Parent terms: is a oxidoreductase activity, acting on the CH-OH group of donors, NAD or NADP as acceptor; is a (R)-2-hydroxyglutarate dehydrogenase activity
